regulation of RNA splicing (GO:0043484)
Drosophila melanogaster, FlyEnrichr library GO Biological Process 2018

Set type: genes annotated to a Gene Ontology biological process

Genes (21):
- fus (fusilli)
- Psi (P-element somatic inhibitor)
- Hrb98DE (Heterogeneous nuclear ribonucleoprotein at 98DE)
- Hrb27C (Heterogeneous nuclear ribonucleoprotein at 27C)
- vir (virilizer)
- Parg (Poly(ADP-ribose) glycohydrolase)
- sqd (squid)
- CG2931 (uncharacterized protein)
- Pep (Protein on ecdysone puffs)
- B52 (B52)
- barc (barricade)
- Sxl (Sex lethal)
- mdlc (midlife crisis)
- LS2 (Large Subunit 2)
- Ire1 (Inositol-requiring enzyme-1)
- snRNP-U1-70K (small ribonucleoprotein particle U1 subunit 70K)
- Tnpo-SR (Transportin-Serine/Arginine rich)
- Parp1 (Poly-(ADP-ribose) polymerase 1)
- asf1 (anti-silencing factor 1)
- IntS11 (Integrator 11)
- TBPH (TAR DNA-binding protein-43 homolog)
